RAPGEF6 (Homo sapiens): relations recorded in curated interaction databases

RAPGEF6 interacts with ABCA1 (HPRD) [PMID 16192288]; APBA3 (IntAct/BioGRID) [PMID 28514442, 33961781]; APEX1 (BioGRID) [PMID 28986522]; AURKA (IntAct/BioGRID) [PMID 28514442, 32989298, 33961781]; BAG2 (BioGRID) [PMID 33961781]; CAV1 (BioGRID) [PMID 34079125]; CCNF (BioGRID) [PMID 36114006]; CEP120 (IntAct/BioGRID) [PMID 26638075]; DUSP16 (BioGRID) [PMID 33961781]; DYNLT1 (BioGRID) [PMID 26638075]; EGLN3 (IntAct) [PMID 26972000]; ENO1 (BioGRID) [PMID 22658674]; FTL (BioGRID) [PMID 33961781]; GOLGA1 (BioGRID) [PMID 34079125]; GRN (IntAct/BioGRID) [PMID 28514442]; GSK3A (BioGRID) [PMID 36779422]; GSK3B (BioGRID) [PMID 36779422]; HDAC1 (BioGRID) [PMID 34709266]; HNF4A (BIND) [PMID 14988562]; HRAS (IntAct/BioGRID) [PMID 30194290, 30442766]; HSPA1A (BioGRID) [PMID 33961781]; HSPA1B (BioGRID) [PMID 33961781]; HSPA2 (BioGRID) [PMID 33961781]; HSPA5 (IntAct) [PMID 26496610]; HSPA7 (BioGRID) [PMID 33961781].
RAPGEF6 interacts with HSPA8 (IntAct/BioGRID) [PMID 29568061]; KDM1A (BioGRID) [PMID 34709266]; KRAS (IntAct/BioGRID) [PMID 30194290, 30442766, 34079125]; KRT8 (BioGRID) [PMID 34079125]; LINC00839 (BioGRID) [PMID 30631154]; MAGEA9 (BioGRID) [PMID 33961781]; MAGEA9B (BioGRID) [PMID 33961781]; MAGI1 (IntAct) [PMID 28514442]; MAX (BIND) [PMID 12808131]; MOV10 (BioGRID) [PMID 22658674]; MRAS (BioGRID/HPRD) [PMID 11524421]; MYC (BIND) [PMID 12808131]; NAA40 (BioGRID) [PMID 33916271]; NEDD4 (BioGRID) [PMID 16055720]; NRAS (IntAct/BioGRID) [PMID 30194290, 30442766]; NTRK3 (IntAct/BioGRID) [PMID 35384245]; NXF1 (BioGRID) [PMID 22658674]; OCLN (BioGRID) [PMID 34079125]; PARD3 (BioGRID) [PMID 34079125]; PFN1 (BioGRID) [PMID 34079125]; PHF21A (BioGRID) [PMID 34709266]; PHLPP1 (BioGRID) [PMID 33397691]; PIPSL (BioGRID) [PMID 33961781]; PKHD1 (BioGRID) [PMID 34079125]; PLEKHA4 (BioGRID) [PMID 31091453].
RAPGEF6 interacts with PTPN13 (IntAct/HPRD) [PMID 12095257, 14698303, 17240990]; RAP1A (BioGRID/HPRD) [PMID 11524421]; RAP2A (BioGRID/HPRD) [PMID 11524421, 33961781]; RAPGEF2 (BioGRID) [PMID 33961781]; RARRES1 (BioGRID) [PMID 33961781]; RBX1 (BioGRID) [PMID 30349055]; RCOR1 (BioGRID) [PMID 34709266]; RHOB (BioGRID) [PMID 34079125]; SCHIP1 (IntAct) [PMID 20195357]; SERPINB2 (IntAct/BioGRID) [PMID 28514442, 33961781]; SFN (IntAct/BioGRID) [PMID 36931259]; SHMT2 (BioGRID) [PMID 22658674]; SNX27 (BioGRID) [PMID 34315543]; SOWAHB (BioGRID) [PMID 33961781]; TAF1 (BIND) [PMID 12808131]; TCTE1 (IntAct) [PMID 26638075]; TJP2 (BioGRID) [PMID 34079125]; TOP3B (BioGRID) [PMID 35748872]; TRIM25 (BioGRID) [PMID 29117863]; TRIM67 (BioGRID) [PMID 36215168]; VIRMA (BioGRID) [PMID 29507755]; WWC1 (BioGRID) [PMID 28720576]; WWP1 (BioGRID) [PMID 31340145]; XPO1 (BioGRID) [PMID 26673895]; YAP1 (IntAct/BioGRID) [PMID 24366813, 30472188].
RAPGEF6 interacts with YWHAB (IntAct/BioGRID) [PMID 24255178, 36931259]; YWHAE (IntAct/BioGRID) [PMID 35271311, 36931259]; YWHAG (IntAct/BioGRID/HPRD) [PMID 15324660, 35271311, 36931259]; YWHAH (IntAct/BioGRID) [PMID 35271311, 36931259]; YWHAQ (IntAct/BioGRID) [PMID 36931259]; YWHAZ (BioGRID) [PMID 35271311]; ZNRD2 (IntAct/BioGRID) [PMID 28514442, 33961781]; ZRANB1 (BioGRID) [PMID 35944360].